EW16
Homo sapiens, Harmonizome dataset DepMap CRISPR Gene Dependency

Ewing Sarcoma cell line (Cancer Dependency Map)

Link: https://depmap.org/portal/cell_line/ACH-002114
Set type: cell line
Association: gene-cell line associations by sensitivity of cell line to gene knockdown
Measurement: relative cell proliferation

Genes (549):
PPP2R2C, DDO, CARTPT, ADD2, ARHGAP22, RPS6KA6, SLC30A2, TESC, ZNF776, RAPGEF3, C8orf48, PCDH10, FBLN5, PRSS8, RASGEF1B, PLXNB3, MAGEB6, RORA, ARK2N, MAEL, TNFAIP2, TRIM8, HLA-DMB, KCNB1, TMPPE,
CAAP1, PLOD2, HCK, EVC2, STRADB, ADARB2, GRPEL2, ARL14, NKAIN2, MAP1LC3B2, SCGB1D2, NKTR, SLC17A3, KLF6, CT83, SAR1A, NLRC4, FNDC5, CACNG5, TTC39A, EGF, ANXA3, EDN1, CYP2J2, GPR68,
PLXNA1, PROC, GALNT8, CCDC158, ANKRD2, FAM209B, VLDLR, TSPAN15, CACNA1E, TMEM266, RUNDC3A, GLRA3, SERPINA3, MUC15, IGDCC3, NOD2, SGCG, CHN2, NOD1, TGFBR2, ACP5, NRSN1, FLI1, MRGPRF, ZP2,
ADGRG5, KRT75, KPNA4, SH3TC1, ETV6, LAMB4, ANKRD13C, MYH4, HSD17B3, RREB1, PERP, BEST2, COL8A1, FAM163B, ATP12A, CHRNA1, MMP14, NRXN2, FAM151A, HSPA1L, HTR7, TSPEAR, IL36B, GJC2, FAS,
TRAPPC3L, EID3, TRIM60, SAMTOR, HERC1, PQBP1, HYDIN, DDX43, SLC13A1, MIP, BGN, SPATA31E1, EGR2, SLC43A1, ADRA2C, CUX2, BBS7, TPST2, CCDC42, PITPNM3, ADGRL3, ARPP21, ADRA1D, DNAJC10, UNC45B,
DOK7, ADGRB3, RNF216, ZNF17, HMGCLL1, KRTAP4-9, SLC60A2, TEAD4, HLA-DQB1, SCN11A, SUSD2, KCNF1, DLEU7, UBE2T, SLC25A52, FTMT, VAMP8, SLC25A18, TSHB, NR3C2, SLC17A2, COL24A1, THRSP, POLR1D, DCLK3,
AMER1, MYO5A, G6PD, KCNJ11, RCC2, SERINC5, RAB3B, BNC1, AJM1, BORCS7, NMBR, CYP4B1, TXNDC17, SENP1, DUOX2, CTH, BFSP2, CCT8L2, SLC5A9, SLC2A5, TMEM273, CNGA3, PPP1R3G, GJA1, ALKAL1,
SLF2, PROKR1, C16orf90, COL9A2, CHID1, ERBB4, ACSBG1, CLSTN3, LRRC3C, CATSPER3, SLX4, GYPA, EIF4A2, OAS1, TMEM63C, BPIFA2, ZCCHC24, TNFAIP1, TBC1D28, SUMF1, IQSEC2, LAIR1, LPCAT3, FBXW8, PGM1,
FIBCD1, ATP2B2, BPGM, TSPAN11, KLK3, CALHM1, FEM1B, SNAI3, AQP8, TNFRSF13B, ANKRD13A, GBP1, CLTCL1, RRH, SYNPO2L, CRHR2, TAAR6, FBP2, CHST11, ALOX5, HEG1, SOCS3, GPR65, KIAA0319L, CFDP1,
ZC3H14, ERCC1, LYPLA1, PDE6C, MYO7B, PTGES, AQP4, MUCL1, ATXN1, CLEC10A, CNKSR2, SPECC1, GLIS1, ZNF497, SRCIN1, TLR5, MUC5B, LIN9, AASS, COLGALT2, ZNF70, TTC39B, HERC2, KIT, CRHBP,
ANXA4, RASSF7, SCML4, PPIG, PLA1A, LZTFL1, BMP5, PLA2G4F, TEDDM1, KRTAP13-3, ESCO2, MAN1C1, SLC1A7, RCVRN, FBXL18, H1-8, MCCC2, ITGB1, IMPA1, WHRN, ABCA3, SNCG, CORO2B, ZNF625, VPS36,
TRABD2B, FANCC, IL40, FBXO31, SH3BP1, GSDMA, CALML6, FAM47E, ATMIN, KCTD14, OLFML1, CBLL1, AADAT, AMZ2, CDHR4, PUS7, FREM3, FURIN, FANCL, RASGRF2, DLEC1, GLS, ITGB1BP1, HBS1L, GJD4,
MLIP, ETAA1, MPI, SULT1C4, DZANK1, SMKR1, CHAT, ATXN1L, APBA1, BCL2L12, MYBPC3, ZC3H3, KCNE1, CCSER1, BCL7C, CRYBA4, SAXO5, RASAL1, MIDEAS, DDX19A, FOXM1, HTRA3, FBP1, PDGFRA, EVPL,
SLC25A30, ECI2, PDCL2, OLA1, HAS3, CRTAC1, LVRN, CSF3R, GDPD3, STIMATE, MYO1E, CIRSR, CCDC63, SLC25A51, NYX, SACK1C, SEC24B, PLA2G12B, RGS9, PPP2R3A, RAB23, ZNF106, TRIM11, AKR1B15, DMRTB1,
ANXA5, ALPG, SLC22A25, PPP4R3A, DEAF1, KRT34, CASQ1, UBN1, SLC29A2, CORO6, MTNR1B, DPP3, DNAJC19, CRY1, FANCI, AIMP2, COMP, BCKDHB, PAIP2, IDI1, NTN1, SIGLEC1, RGCC, ATP2C2, CYP19A1,
SLC7A1, CCDC90B, KDM3A, ENPP7, FAM25A, MYRF, UBE4B, NIF3L1, FAM117B, GNAQ, WBP4, HAO1, SLITRK4, SPECC1L, ZFR, GLRX3, TRIM31, CCL22, TRIM22, CARD9, GPRC5B, PCDHB7, KCNG4, MAPK10, TMEM95,
BLTP2, CDIN1, LAGE3, MANBAL, RBP3, EML5, C14orf180, ZNF256, IGF1R, ZDHHC14, ZEB2, PDZK1IP1, GAB4, ZDHHC24, PCDHB2, ASNSD1, UBALD2, ITIH4, FOXO3B, KRTAP20-2, CD38, MYOZ2, ASS1, C12orf75, TGFBR3L,
OIT3, B4GALNT2, FRZB, PPDPFL, BTN2A2, RSRC2, PATJ, ORC2, PALB2, RNLS, TTR, AMBRA1, NRDC, KRTAP5-1, ST6GALNAC1, ENO2, CELF4, RRM2B, GANC, HSD17B13, ANKDD1A, KCNA7, NT5DC1, RNF40, STC1,
PLA2R1, IGDCC4, SLC25A28, KRT19, GLYAT, APRT, CHRNA5, IQUB, NSMCE4A, IGLL1, KMT2C, SUOX, OLIG3, HIP1R, SLC7A2, MORF4L2, CYP26A1, SMLR1, OTX1, GLI1, TCAIM, BRAP, ANKRD9, REV3L, ARHGAP31,
DCAF8L1, ZYG11B, POLR3D, FSIP2, XKR9, PALMD, GBE1, ADRM1, P2RX4, NHLH2, UTP14C, CENPO, MYH13, ZBTB4, GPR26, DEFB121, GCC2, SLC22A14, HADH, FCHO2, CLEC12B, CABCOCO1, NUP35, H4C16, DCTN1,
TMEM204, FABP1, PC, CSGALNACT1, RHBDF2, FASLG, NPAP1, SRRM2, DOCK6, AQP5, SCN5A, ADAMTS20, CARMIL1, METTL13, BBLN, GMPR2, CHST6, FAM170B, JAG2, SPARCL1, EXOC2, GABRG2, LGALS9, ZNF488, CD300LG,
GNAT2, ANP32A, HAGH, PIK3CG, CTNND2, DCLK1, DHCR24, PHF10, VDR, EMP3, CCDC69, BRCA2, PLCXD2, YAP1, PSG6, ST3GAL1, TMEM62, API5, IFIT1B, IFT140, ADISSP, COMMD9, RPIA, SSX3
